# PDX1 (pancreatic and duodenal homeobox 1)

Organism: Homo sapiens
Source: ChEA3 tissue library, urinary
Content: genes co-expressed with the factor in samples of this tissue

Co-expressed genes (300):
CDX2, KHSRP, DLX4, FOXC1, HNRNPUL1, TACC3, SETD1A, NKX2-5, ARF1, PRMT2IP, CDT1, TBX1, ZNF777, LBX1, ALKAL1, HOXC13, DLX2, CACNG6, TMEM198, RNPEP, ZNF768, BARHL2, ALKBH5, GBX1, MSX2,
PRRT4, GATA4, MEN1, DHFR, CNOT3, SF3A2, YBX1, EN2, HNRNPAB, SRP9P1, PANX2, CSK, EN1, CHAF1A, MDC1, ENTREP3, SYT3, NCAPD3, SRCAP, PVRIG2P, PRCC, PPP6R1, FBRS, WNT3A, ZNF689,
BRSK2, MANEAL, PRR14, MCIDAS, HCFC1, HAND1, CDC25A, TRABD, CCDC184, MYBL2, NKX3-2, AKT1S1, U2AF2, SP9, RGS19, NXPH4, SF3A1, FOXRED2, RNF126, HROB, WNT10B, AKIRIN2, TIGD3, NABP2, PYGL,
PARP1, PKMYT1, CDC45, RP11-253M7.3, CCDC97, POM121, PAQR4, THAP10, ALPG, EPOP, NPAS1, FARSA, GRK6, UBE2O, ELK1, RAVER1, YTHDF1, BAG6, MCM2, SSRP1, BCOR, RNF40, CFAP77, GEMIN8P4, TOMM40,
POU4F1, NOP14, CDK16, MAZ, ADCY1, AGBL5, RAD54L, NELFA, HSD17B1P1, UBE2S, NCDN, BRD2, EIF4G1, DLX6, OSBP2, INCENP, COPS3, IGKV2OR2-10, NCAPH, ADCK2, RFC2, TCOF1, WBP11, ASIC3, EIF4A3,
SLC7A5P1, OTX1, DPYSL5, ZNF296, CDC6, PSMD3, USP39, MPP2, DNAAF5, TUBG1, CFAP119, VAX2, INTS14, RPL8, CERS1, POLA2, KAZALD1, FOXG1, CNNM4, PLK1, EFNA2, PRC1, MCM4, JPH3, PPP5C,
THEM6, FKBPL, HOXD13, CCNK, NEUROG2, MLST8, UBE2M, FNDC10, HTR6, KMT5A, HMX3, NICOL1, FRAT2, C19orf73, TFAP2C, ADAT3, NRGN, NT5C3B, MRPL37, PTPRU, CSNK1E, MRPL12, ZNRF2P1, LHX2, FASN,
CHRM4, PITX3, FMC1-LUC7L2, MB, RP11-350O14.18, RPS2, PRPF19, SNRNP200, DRG2, AGAP3, ADORA2B, CHERP, TMEM250, SF3B2, SRP68, LOC440461, MCM5, TELO2, DNMT1, ZC3H18, DUXAP2, ZNF213, TAF5L, PREP, PRPF6,
EXO1, PRR22, FAM53A, TMEM151A, TLE3, MDH2, SMOC1, MAP6D1, RAC3, ADRM1, EDC3, FOXM1, BCL2L12, DTL, C22orf46P, PTBP1, TRIM11, SMC1A, TAB1, RADX, ADISSP, TLNRD1, GPKOW, TP73, MIF,
KCNC1, URAD, FOXD4, GMDS, GRID1, ESS2, NDOR1, AP1B1, CA5BP1, TTLL4, LMNB1, BCORL1, BCRP7, YDJC, PTF1A, WNK2, TBC1D10B, CDCA5, PA2G4, NUP62CL, PRPS1, C19orf81, PCSK6, LIN9, PYCR3,
ALYREF, SNRPA1, DPF1, NCAPD2, PDXP, GNAZ, LY6E, HIRIP3, MTHFD1, BORA, TAF5, CALM3, HUS1B, SLAIN1, RCC1, NKX2-8, ZMYND19, ASF1B, SOX21, MCM10, GSK3A, PPP4C, FOXO6, AC009065.1, DCLRE1B,
NOC4L, VGLL2, SUPT6H, POU3F1, RP11-434C1.4, KDM5C, EFTUD2, SNRPB, ANKRD63, SPINK2, GATA6, SLC1A5, SNCB, MRPL4, PGP, RNASEH2A, KCTD5, TMEM11, CRYGD, FOXK2, LRRC46, WRNIP1, PLXNA1, NOLC1, H2AX
